Disease: dilated cardiomyopathy 1A
Species: Mus musculus
Database: Rat Genome Database disease ontology annotations
Description: A dilated cardiomyopathy that has material basis in mutation in the LMNA gene on chromosome 1q21.
Identifier: DOID:0110425
Synonyms: CDCD1; CMD1A; dilated cardiomyopathy, LMNA; dilated cardiomyopathy with conduction defect 1; familial dilated cardiomyopathy with conduction defect due to LMNA mutation
Parent terms: is a autosomal dominant disease; is a dilated cardiomyopathy; is a Laminopathies
Evidence codes: IAGP association of genotype and phenotype; ISO sequence orthology

Genes annotated directly (22):
- Actn2 (actinin alpha 2): ISO from ClinVar PMID:25741868
- Nexn (nexilin): ISO from ClinVar PMID:25741868
- Emd (emerin): ISO from ClinVar PMID:25741868
- Dsc2 (desmocollin 2): ISO from ClinVar PMID:16199547
- Tafazzin (tafazzin, phospholipid-lysophospholipid transacylase): ISO from ClinVar PMID:25741868
- Dsg2 (desmoglein 2): ISO from ClinVar PMID:25741868
- Myh7 (myosin, heavy polypeptide 7, cardiac muscle, beta): ISO from ClinVar PMID:24033266
- Scn5a (sodium channel, voltage-gated, type V, alpha): ISO from ClinVar PMID:25741868
- Myh6 (myosin, heavy polypeptide 6, cardiac muscle, alpha): ISO from ClinVar PMID:24033266
- Dmd (dystrophin, muscular dystrophy): ISO from ClinVar PMID:25741868
- Ttn (titin): ISO from ClinVar PMID:17576681; ISO from ClinVar PMID:23975875
- Mypn (myopalladin): ISO from ClinVar PMID:25741868
- Mybpc3 (myosin binding protein C, cardiac): ISO from ClinVar PMID:17560888
- Lmna (lamin A): IAGP from MouseDO; ISO from OMIM; ISO from ClinVar PMID:10080180; 2 more
- Tmpo (thymopoietin): ISO from ClinVar PMID:23861362
- Unc45b (unc-45 myosin chaperone B): ISO from ClinVar PMID:25741868
- Rbm20 (RNA binding motif protein 20): ISO from ClinVar PMID:19712804
- Dsp (desmoplakin): ISO from ClinVar PMID:20716751
- Bag3 (BCL2-associated athanogene 3): ISO from ClinVar PMID:21353195
- Lpl (lipoprotein lipase): ISO from ClinVar PMID:28492532
- Flnc (filamin C, gamma): ISO from ClinVar PMID:25741868
- Dot1l (DOT1 like histone lysine methyltransferase): IAGP from MouseDO

Genes annotated directly: ISO from ClinVar (5):
Asic2, Nfatc2, Rapgef5, Sema3e, Syne1
